Organism: Mus musculus (genes given as human orthologs)
Source: Harmonizome dataset MPO Gene-Phenotype Associations
Set type: phenotype
Association: gene-phenotype associations from phenotyping studies of knockout mice
Measurement: association by various assays depending on phenotype

Genes (54):
ERBB3, PITX2, ACVRL1, NF1, PTPRJ, GJC1, PTPN11, VCAN, ERBB2, CCN1, BMP10, TBX2, ERBB4, TLL1, ALDH1A2, RXRA, ELP1, EPHA3, NKX2-5, CCN3, SHC1, HHEX, SMAD7, IFT27, SENP2,
PKD1, ZFPM2, FOXP1, IFT25, CITED2, CXADR, DNAH5, HAS2, CHD7, TGFB2, JUP, INVS, VCL, HAND2, FN1, SLC8A1, ACKR3, NRG1, KLF3, NFATC1, PEPD, MYL7, GJA5, ADAM19, TBX5,
ECE1, MAP2K5, PDPN, TNNT2

Set: abnormal atrioventricular cushion morphology
any structural anomaly of the mounds of embryonic connective tissue that bulge into the fetal atrioventricular canal; these mounds eventually fuse to form the valves between the right and left atrioventricular orifices and the atrioventricular septum (Mammalian Phenotype Ontology, MP_0000297)
Link: http://www.informatics.jax.org/searches/Phat.cgi?id=MP:0000297
